GO term: epithelial cell maturation involved in prostate gland development
Species: Mus musculus
Database: Gene Ontology annotations
Description: The developmental process, independent of morphogenetic (shape) change, that is required for an epithelial cell of the prostate gland to attain its fully functional state. An epithelial cell is a cell usually found in a two-dimensional sheet with a free surface.
Identifier: GO:0060743
Synonyms: prostate gland epithelial cell development
Parent terms: is a epithelial cell maturation; part of epithelial cell differentiation involved in prostate gland development
Aspect: biological process
Evidence codes: IMP mutant phenotype

Genes annotated directly (4):
- Foxa1 (forkhead box A1): acts upstream of or within, IMP (occurs in prostate epithelium; results in maturation of duct epithelial cell) PMID:15987773; IMP (occurs in prostate epithelium; results in maturation of secretory cell) PMID:15987773
- Esr2 (estrogen receptor 2 (beta)): acts upstream of or within, IMP (occurs in prostate epithelium; results in maturation of epithelial cell) PMID:15187231
- Hoxb13 (homeobox B13): acts upstream of or within, IMP (occurs in ventral prostate gland; results in maturation of epithelial cell) PMID:12668621; IMP (occurs in prostate epithelium; results in maturation of epithelial cell) PMID:12668621
- Fem1b (fem 1 homolog b): acts upstream of or within, IMP (occurs in prostate epithelium) PMID:18816836
